beta-lactamase activity
Xenopus laevis, Gene Ontology annotations

Catalysis of the reaction: a beta-lactam + H2O = a substituted beta-amino acid.

Identifier: GO:0008800
Parent terms: is a hydrolase activity, acting on carbon-nitrogen (but not peptide) bonds, in cyclic amides
Aspect: molecular function
Evidence codes: IEA electronic annotation

Genes annotated directly (3):
- dclre1a.L (DNA cross-link repair 1A L homeolog): enables, IEA
- dclre1b.L (DNA cross-link repair 1B L homeolog): enables, IEA
- mblac2.L (metallo-beta-lactamase domain containing 2 L homeolog): enables, IEA
